Organism: Homo sapiens
Source: miEAA, TransmiR Transcription factors precursor

microRNAs (3):
- hsa-mir-3648-2
- hsa-mir-12136
- hsa-mir-10396a

microRNA set: WDHD1
